Gene list: negative regulation of cell differentiation
Species: Homo sapiens
Database: Harmonizome dataset GO Biological Process Annotations 2015
Description: Any process that stops, prevents, or reduces the frequency, rate or extent of cell differentiation. (Gene Ontology, GO_0045596)
Link: http://amigo.geneontology.org/amigo/term/GO:0045596
Set type: biological process

Genes (600):
DCC, GDF3, CD74, ADIPOQ, HDAC4, HNF1B, NGFR, TWIST2, HDAC1, CETP, ERBB2, UCMA, RORA, RAP1GAP2, WNT7A, TP73, RARA, SORL1, IL4R, ADGRG1, LTBP3, FOXJ1, BMPR1A, MED7, FOXA2,
SHH, WWTR1, KIT, LIN28A, ZEB1, SUFU, HDAC5, AREG, RAPGEF2, AXIN1, NR2E1, NKX6-1, FGF4, CIT, STAT1, CNTN4, FGF2, METTL3, VASN, CARTPT, MT3, IL13, LOC102725035, P2RY12, OSR1,
ASXL1, FOXP4, NIPBL, NANOS2, NKAP, CRIPTO, SRSF6, REG3G, ITGAV, PLPP7, SMARCA4, PLA2G2A, N4BP2L2, FLT3, SRGAP2, LRP6, FOXO4, SKIL, ANKRD26, FOXO1, MEIS2, LILRB1, SOCS5, RUFY3, PRICKLE1,
NANOG, EDNRB, SFRP2, SEMA5A, GABPA, TCF7L1, JDP2, AXIN2, SNAI2, POLR2F, LILRB4, BBS12, PI16, IL18, GPR37L1, COL3A1, CDK5, NRP1, XBP1, TRIB2, CCDC85B, SEZ6, PSEN1, CAV3, USH2A,
SOX2, SNAI1, YBX1, RMP64, NOTCH2, POLR2I, ARHGDIA, CDK5RAP2, CXCL10, PGLYRP1, POFUT3, EPHB2, RTN4, OLIG2, HOXA9, REG3A, NKX2-1, PRAMEF15, ADCYAP1, BCL2, MKX, PAF1, CMTM5, WNT10B, PLXNA3,
EFNA1, INHBA, ARHGEF2, BRAF, MAD2L2, LDB1, PF4, BMAL1, ZNF675, DYNLT1, HRAS, TBX5, NOG, PMP22, IL4, NKX6-3, DRD3, EREG, ITGB1, RNF6, CCL3, CDK5R1, SMAD4, RBM15, CTNNB1,
PRDM6, HAND2, MELTF, DUSP10, CXCL14, ZFP36L2, TUT4, ABCG1, APCS, OLFM1, IRX3, IHH, MED12, PIWIL2, ISL2, WNT1, RIOX1, DIS3L2, MIB1, WEE2, PAFAH1B1, STAT5B, TGFBR3, OSTN, SMAD2,
GDI1, POLR2J, SMAD3, KRAS, NR0B1, DLX1, DLX2, PRAMEF2, IL6, BCL9, IQCB1, BMERB1, KLK8, ARHGEF1, DPYSL3, CREBBP, IFNL1, IAPP, MAPK1, POLR2E, PTCH1, GFAP, GPR55, STAT3, PKP2,
FGF10, DAB1, MTF2, GRHL2, PRDM16, PIK3R1, TACSTD2, DLL1, IGF1, CTNNA1, IFNB1, FOXC2, RBPJ, STAT5A, NKX3-2, SALL4, TRPV4, NTRK3, SOSTDC1, POLR2A, PHOX2B, NOTCH4, ADCY6, TET1, WNT9B,
ULK1, COL5A2, SCT, NOTCH1, APBB1, NR2F1, VANGL2, PAX6, SIRT1, HMGB3, LIMD1, BHLHA15, PADI4, LBX1, ID2, DPPA2, HOXA5, DICER1, TLCD3B, SMAD7, ZIC3, PTHLH, SOX17, SMO, ASCL1,
MEIS1, FUZ, ANKRD2, SNAPIN, TSPO, CAV1, MED30, FST, HOOK3, HLA-G, HOXA7, MED27, HPN, HLX, PRAME, NFKBIA, FOXC1, LYN, TLX2, GFI1, DIXDC1, FOXO3, APP, OVOL2, TTPA,
NKX6-2, IFNG, SS18, MSX1, LINGO1, CNTF, ZHX2, LMTK1, KLF13, NKX2-5, FGFR3, PRAMEF22, EPAS1, SOD2, ID3, NBR1, GLI2, F2, XDH, POLR2K, ITM2C, SKIC8, LRRC17, GSK3A, MBNL3,
POLR2C, SMC1A, ITGB1BP1, MEN1, AP1AR, NF1, THOC5, PRPF19, LEO1, POLR2H, FOXD3, EPHA4, WNT4, STRAP, EZH2, TLR4, PTK2B, MAG, ZBTB46, SOX9, SIX4, SKI, TRIB3, GSK3B, NR1H3,
SEMA3F, IRF1, SOX8, CHRD, DLL3, DDIT3, BDNF, KCTD11, KATNA1, NOTCH3, SDHAF2, ANP32B, JAG1, OMG, SPOCK1, CDC73, FKBP4, CDK6, MYCN, C1QL4, IFNA2, LRP4, PTPRG, CDKL3, NRAS,
DMTN, NFKBID, KLF4, ESRRB, BMP5, NPPC, MED10, IL36G, DTX1, MED17, NGEF, RARB, KLF10, TTC3, APC, ASCL2, TLX3, SIX2, TFAP2C, TWSG1, MMP11, ID4, SIX3, MIXL1, INPP4B,
FZD7, HOXB8, MSTN, PGLYRP3, PTPN2, GATA3, MYOCD, STAG2, CCL17, PRAMEF16, DKK1, RNF10, INHA, ANKRD17, CCND1, RAF1, DRAXIN, LMX1A, ABCA1, LPAR1, DACT3, KANK1, MBP, TNF, YWHAH,
ZFPM2, PRAMEF6, ZSCAN10, PGLYRP4, TOB2, PTEN, SRGAP2C, GATA2, TOB1, MED1, PPP2CA, CNTN2, REST, SEMA4F, CTDSP1, PRAMEF17, CFLAR, MED14, ID1, NODAL, DAB2IP, HES5, SMC3, ULK2, SPDEF,
TP53, TCL1A, CDH2, BCL9L, GDF11, PRAMEF1, MED15, PAQR3, POLR2B, KIAA0319, LDB2, S100B, HOPX, TWIST1, ABCA5, FGF13, PPARG, BMP4, HDAC3, POLR2G, MSX2, NR1H2, TBX6, PTK2, PGLYRP2,
SEMA4D, TNR, ITGB3, ISL1, LMO2, COL5A1, ADGRV1, NOCT, H1-8, LIF, NPHP3, GLI3, KAT6A, FOXP3, TGFB1, LTF, CTR9, HDAC2, VIM, CITED1, ARHGAP4, E2F1, MYC, PTPRO, PRDM14,
SEMA3A, VAX1, S1PR3, SPP1, BCL6, RIF1, NKX2-2, INPP5J, TMEM176A, SOX3, METTL14, TGFBR1, NRARP, C1QC, SIRT2, FRZB, SOX4, RTN4R, JAK3, SFRP1, RHOA, WNT9A, ZNF536, ACVRL1, CTLA4,
POLR2L, HEY2, TRIM11, ZBTB16, BMP2, YAP1, MED21, FUOM, CDX2, ZNF358, TMEM176B, SUZ12, SLIT1, CUL4A, PCM1, MESP1, PROX1, FBXO7, ENPP1, TBX1, TNFSF4, SRRT, SPI1, CYLD, EOMES,
HOXA2, LGALS1, WNT3, LDLRAD4, ZFPM1, BHLHE41, FOXA1, FGF23, THY1, SYNGAP1, IGFBP5, HMG20A, NMRK2, PBLD, TBX3, MMP24, PAX2, POU5F1, MAFB, DGUOK, RARG, ZC3H8, WNT5A, FSTL3, HDAC7,
ATF5, INSIG1, CRP, SETD1A, PRMT1, PLK2, BMP7, PAX8, SLC6A4, NPR2, LRP5, PTBP1, GNRH1, TLR3, SLIT2, CALR, RC3H1, GORASP1, TGFB1I1, HES1, WNT3A, ADAMTS12, GPR173, ASPM, MED28,
LIG4, ZFP36, TCF7L2, GPER1, EPHA1, GAL, VPS72, CEACAM5, CBFA2T2, EFEMP1, PBX1, RTF1, GREM1, GPR68, SOX11, ADAMTS7, NTN1, MED24, SPART, RCC2, TP63, STMN2, PPARA, CIB1, POLR2D
